Gene set: cav2
Organism: Homo sapiens
Source: Harmonizome dataset GeneRIF Biological Term Annotations
Set type: biological term
Association: gene-biological term associations from literature-supported statements describing functions of genes
Measurement: association by literature curation
caveolin 2. The protein encoded by this gene is a major component of the inner surface of caveolae, small invaginations of the plasma membrane, and is involved in essential cellular functions, including signal transduction, lipid metabolism, cellular growth control and apoptosis. This protein may function as a tumor suppressor. This gene and related family member (CAV1) are located next to each other on chromosome 7, and express colocalizing proteins that form a stable hetero-oligomeric complex. Alternatively spliced transcript variants encoding different isoforms have been identified for this gene. Additional isoforms resulting from the use of alternate in-frame translation initiation codons have also been described, and shown to have preferential localization in the cell (PMID:11238462). [provided by RefSeq, May 2011] (NCBI Entrez Gene Database, 858)

Genes (7):
RAB6A, GUSB, CAV1, CAV2, STMN1, PPARG, CXADR
